Organism: Mus musculus
Source: miEAA, GO Annotations indirect mature

microRNAs (1):
- mmu-miR-30e-5p

microRNA set: gamma-aminobutyric acid catabolic process (GO:0009450)
